# all-trans-decaprenyl-diphosphate synthase activity

Organism: Macaca mulatta
Source: Gene Ontology annotations
Aspect: molecular function
Evidence codes: IEA electronic annotation

Catalysis of the reaction: 7 isopentenyl diphosphate + (2E,6E)-farnesyl diphosphate = all-trans-decaprenyl diphosphate + 7 diphosphate.

Genes annotated directly (2):
- PDSS1 (decaprenyl diphosphate synthase subunit 1): enables, IEA | contributes to, IEA
- PDSS2 (decaprenyl diphosphate synthase subunit 2): contributes to, IEA

Identifier: GO:0097269
Synonyms: (2E,6E)-farnesyl-diphosphate:isopentenyl-diphosphate farnesyltranstransferase activity; 2-trans,6-trans-farnesyl diphosphate activity
Parent terms: is a prenyl diphosphate synthase activity
